Nucleotide excision repair
Saccharomyces cerevisiae, YeastEnrichr library KEGG 2019

Set type: genes taking part in a curated pathway

Genes (37):
CCL1 CDC9 DLS1 DPB2 DPB3 DPB4 HRT1 KIN28 POL2 POL3 POL30 POL31 POL32 RAD1 RAD10 RAD14 RAD2 RAD23 RAD26 RAD28 RAD3 RAD4 RFA1 RFA2 RFC1
RFC2 RFC3 RFC4 RFC5 SRS2 SSL1 SSL2 TFB1 TFB2 TFB3 TFB4 TFB5
